NFIA (human)
Homo sapiens, Enrichr library TRANSFAC and JASPAR PWMs

Set type: genes with a predicted binding motif of a transcription factor near the promoter
Resource: http://jaspar.genereg.net/html/DOWNLOAD/

Genes (1414):
RBFOX3, RASSF8, NOC4L, KRTCAP2, CENPW, SPEM1, TMEM9, TCEAL3, KAZN, CRY2, DRC3, PEBP4, ENPP2, CPNE1, PGM2L1, DNAJC6, MIEF1, MSMP, TH, PNKD, GAS7, CBLN4, OPRL1, PDGFRL, ABCA13,
ATG13, OSCAR, GUCY2F, MRPL23, CZIB, PRXL2C, DCT, PHYHIP, CCM2L, HSD17B13, STPG1, EIF5A2, MESP1, TRRAP, COLQ, PCP2, SLC3A2, CDHR3, SIGMAR1, S1PR3, ACTC1, DBNDD1, TARS3, TNS2, LMO1,
WDR31, SULT1A2, CST6, SLC52A2, SLC34A1, DYDC1, DYDC2, KCNU1, SLC44A4, APRG1, MAP1LC3A, ZNF507, EPHX2, CDH26, APOL2, PLEKHA1, GRPR, ANKRD13D, AEBP1, SULT1C4, CYP4B1, DCAF6, MAGED2, VPS18, PSCA,
ABTB1, TLR5, SLC41A2, PDE4D, CPLANE2, NRN1L, TMEM86B, EEF1A2, POTEA, SOD1, GPRASP1, RUSC1, PCDH8, EVPLL, SIM1, PGCKA1, TREX1, OSBPL9, ADGRG1, DTNA, TJAP1, CSF1, STARD13, PPP1R1B, CAMLG,
SYT6, FFAR4, NOS3, ATF5, EVI5L, NFATC2, TMEM86A, DNAJC17, ANK1, KCNJ9, CDHR4, PXT1, ADCY4, NUDT10, PCYT2, SLC44A5, UNC5CL, ZSCAN18, EXOSC4, NPB, DISP2, LMAN1, SFTPC, CYP21A2, FITM1,
MGARP, GSDMB, GAB3, TMEM273, SELENOH, RASSF1, ADM5, ALDOA, GAREM2, PRL, TUSC2, KRTAP12-4, NDUFA3, SUSD3, DNAL4, WNT9A, VSX2, NUBPL, TCEA2, ADGRG6, ADGRB2, METTL25B, LOC100287482, MUC4, ZRANB3,
CC2D2A, TRMT44, HERPUD1, TSPO2, WNT10B, DYM, CHIT1, HNRNPH2, LAS1L, MSTN, TSGA10, CORO7, TSC2, NPRL2, ZNF593, CXorf65, NRG1, GAL3ST1, RGS2, SOCS3, SSR4, MTCL2, ZNF148, TMSB4X, SPPL2A,
GNG2, NOL12, VPS9D1, DOP1B, TBX10, EFEMP2, ZNF683, RTP5, LTF, SYCP3, NCS1, NISCH, PIP4K2B, BRD7, MED23, CISH, GPR12, TMC6, ARRDC2, UBL3, DLEU7, ITIH6, KLRC1, FABP3, ZDHHC8,
RCL1, SDR42E1, CHPT1, DND1, PDE7B, DRAP1, TMPRSS3, TTC7B, TNPO3, DGKD, CES5A, PPOX, GRM6, COPS9, GNPTAB, LINC03042, CACNG5, ABLIM2, CHI3L2, NWD1, RAB26, MPPED2, NDFIP1, DNMT3B, KCNMB1,
LINC02908, CLIC2, QTMAN, BMERB1, GPR132, VASN, DISP3, ALS2CL, SACK1E, TTLL6, ARHGAP25, PPL, GPR18, PYGM, IPO13, ALPP, KRTAP3-2, CERK, PDGFB, TNFRSF8, MYO15A, IL27RA, CCT5, CIDEB, KISS1,
ANO9, ERMAP, FAM25G, TLE5, STX2, ACTL9, TDO2, CCDC121, PSMD10, SLC7A9, GLMP, FREY1, CYP4F12, DMTN, ABI3BP, C1QA, PYDC1, KRTAP17-1, DOK3, SFTPA2, TIMM17B, ELMO2, SGK1, CSGALNACT2, POU5F1B,
HDHD5, MTHFD2L, ACSL6, HEPH, MID1IP1, ZNF132, ITGA7, PIEZO2, AGXT, PRODH, TKT, PROC, FLT3LG, RGPD6, DEF6, CYP2D6, LMTK1, LOC100130933, PGAM2, CYP4F11, SPECC1, TRIM36, AMDHD2, ACOT7, LOC100132247,
NBEA, TIMMDC1, ORM1, COQ8B, TEX2, GLRX, UNC13D, NBEAL2, IFNAR1, DRC1, KRTAP4-4, PIGS, PACS2, AKR1C2, ZBTB12, NR2E3, GPR78, PIPOX, VIT, RTN1, ALDH1B1, CD59, IRAG1, PRUNE1, AGAP6,
CFAP251, TSPEAR, SERPINB13, PGC, EIF4G3, DIRAS2, AMER3, FKBP5, LIPE, ENPP4, HP, CC2D2B, ANKRD30B, AKR1C4, MASP1, GJC2, WDR83, EXOC3L1, SLC10A7, GSG1, OSBPL7, CXCR5, PRKACA, VILL, RPL23A,
PLEKHG4, VGLL4, LRP8, CWC25, CTXN3, TEX264, AKAP19, TBC1D3F, SOX21, DHRS4L2, SMAGP, C14orf180, CYP2A7, ABTB3, CARD9, NT5C1B-RDH14, PTPRT, PAGR1, DIRAS3, RNF166, PLAC4, ANKRA2, GLG1, MCHR1, KRT32,
AGAP4, VCPKMT, PRR15L, MTX1, DEFB1, NPIPB3, THY1, EPHA3, SDCBP2, CNRIP1, PNMA1, CIP2A, COX15, NFIA, HYAL3, SLC52A3, HHATL, LOC653486, DZIP1L, PLXNB1, LDB3, ANKRD20A4P, TPI1, INSYN2B, SCIN,
MLF1, AKAP14, FADD, CSTF2, POLD3, ARPC4-TTLL3, ESR1, ARHGEF6, WDR38, BDH2, RUBCNL, ARAF, PCK1, EPC1, NAT8B, LCN15, IL37, AHSG, TEAD4, CDH13, TMEM63C, SPTSSB, FERD3L, TEF, FAM25C,
LRRC75B, NFAM1, C10orf105, MPIG6B, TFDP2, AZGP1, PLEKHG5, NECAP1, FGD5, SIGLEC6, BLCAP, TTBK2, DHRS11, STRA6, SSTR3, CEP126, ARHGEF9, SRP19, MDGA2, TRIL, RAPSN, PMEPA1, FSHR, MGMT, LTB4R,
CPSF3, THUMPD1, C16orf82, NHERF4, TMEM53, EMID1, SPRYD3, IFRD2, LOC55908, RCVRN, HAMP, HRH2, RAB34, TTC39C, PANK4, SPART, NLRP10, IL12RB1, PPARG, HAUS1, INPP1, NSUN5, KALRN, TES, BEGAIN,
SLC6A13, NOP53, CLCN1, TNNT3, SH2D3C, STRBP, ALDH3B1, PREB, ZAN, GDI1, ZNF185, CYP3A7, INPP5D, PWP1, CREB5, DES, C20orf144, SLC5A11, CTIF, NCMAP, ACBD4, CHCHD10, PAPSS2, NHS, CCN5,
CD72, SEMA3E, FGFBP2, FAM178B, NNAT, TCAIM, ARHGAP12, NLRP1, KCNK6, YWHAB, MTHFD1, TMC8, SMAD3, ADGRB1, TOR1AIP2, CLUL1, GSTT1, SLC67A1-AS, GDF1, ELK1, CDS1, SLCO5A1, TNFRSF14, P2RY14, CCL15,
PCK2, CX3CR1, DNASE1L2, MT1H, SENP6, ARL6IP4, MYH2, SPTBN5, ITGB4, SMARCA2, THBS3, PYROXD2, SP3, SLC39A1, NOS2, EXOSC6, IGSF6, IL1RN, EXOC2, CYP2A6, TST, C3orf18, CLDN8, GUCA2B, ENPP7,
TGM4, RARRES1, DEGS2, PPP1R14D, AGPAT2, SUN5, ALOX5AP, LPAR5, MOB2, ZDHHC3, ZC3H14, FAM220A, GPR135, TMT1B, SGCA, NEU4, SYTL1, MBD4, LRRC38, LOC100128071, SHISAL1, GABRE, CYB561, HSD17B8, CNP,
PTGR1, TMEM222, STXBP3, MT1G, PTPN20, SYTL3, RAPGEF3, CSAG1, MTHFSD, RELT, CYP3A43, AADACL3, AAK1, NEUROD2, CPAP, LFNG, GABBR2, KRT3, PRELID1, ENDOD1, SLC35B4, NCAPH, EXOC6, TEX36, H1-4,
PLPP5, STAP2, PNMT, NIBAN2, ZBTB8B, HAVCR2, TSEN2, CES3, PLPPR4, TMED6, RPS19BP1, LIMK2, FAM181A, EPHA10, GLIS3, EIF3K, OGG1, CSRP3, ZNF736, MYO1A, MS4A15, TM6SF2, FXYD2, ZNF485, ATOH8,
MYL3, PTGFRN, ACVRL1, F10, NDOR1, AKNA, LAPTM4A, NOS1, ADIG, LORICRIN, ABHD1, CERS1, FUT7, SAPCD1, RAP1GAP2, NDUFS2, MUSTN1, ALAS1, SLC6A18, ACAP1, CA12, MUC2, DDB2, MMEL1, KRT15,
CCNL2, ADGRG5, CD300C, ACKR4, BEST4, GHRH, GPR68, GML, KCNG1, FBXO6, JUP, RGS3, WNT6, CD180, ABCB6, OBP2B, KIF12, SEZ6, PI4KA, NR0B2, TSHZ2, HCFC2, RUNX3, SYTL2, MTMR8,
FRMD1, PRM2, LAPTM5, S100G, NPPA, LTC4S, AQP5, FSCB, KCNK7, NR3C1, ZNF580, MARF1, POPDC2, JAK2, SP110, NDUFB2, RBM18, RHOXF1, CYB561D2, ZSCAN31, ZNF362, TNIP3, CABLES1, STAT5A, CLDND2,
B4GALT1, SMYD5, DSCAML1, TBC1D8B, SIAE, TP53BP1, BCO2, BANP, DST, PRAF2, SLC27A3, SRPX, FAT2, EMC10, SCGB2B2, GRAMD4, ATP2B3, NEDD4L, DYNC1I1, ACCS, SFN, KRT5, RPS6KC1, ST14, PTER,
MT4, CBLB, CDC20B, BOLL, NUDT14, PIGH, BPIFB2, SYNRG, AGAP5, CEP85L, BEND5, CRYGC, SLC2A2, DCTN3, TMEM92, CHST4, LALBA, SIRPG, CHAT, OMD, SH2D6, ILK, EEIG1, NT5C1B, UBE2O,
PHGR1, TRIM40, IL3, FAAH2, MS4A1, HABP2, SFXN1, EIF4EBP2, RAB11FIP4, MROH6, DNASE1L3, CCDC144A, SLC27A2, SLC12A4, AIFM2, RAPGEFL1, ABCC2, CR1L, VAMP1, FLI1, SPECC1L, ALX1, NPVF, UGT1A10, TNFRSF10D,
PLA2G4B, TNFRSF6B, P3H2, GARNL3, TRIP4, SPDYE4, IFTAP, GPR20, LIPJ, CRYAB, LOC401052, FBXO43, MARK4, CAMKK1, CYP8B1, PRR19, CDA, TCF23, CLSTN1, DCAF8L2, CPM, SLC35A3, GON4L, CHST8, SLC25A34,
KRTAP10-10, GPD1, FREM1, LMNTD2, CLSTN3, ARL6IP5, GIP, S100A13, ATP6V0B, CEP152, PLA2G3, CLCNKB, PPCDC, SLC25A25, SPMIP6, DAAM2, TNS4, HSD3B7, PIK3R5, DUSP9, LMX1A, TMSB4XP8, MB, GPR3, ASPH,
APBA2, PLXNA4, NLGN3, ABCA8, FUBP3, PLAC8L1, GRM5, PARP10, FAM124A, RASSF5, GIMAP5, GFOD2, LHFPL4, APOL6, TIE1, ADPGK, CMKLR2, C8A, CHKA, NPS, CNTFR, NAT8, PNP, CYP2E1, SLC15A4,
HAGHL, GCA, EIF2AK2, ARR3, DNAAF11, SPNS2, HACE1, IFI44L, DLGAP1, DCAF12, NUP107, C10orf120, GRHL3, CABP1, PKIG, MXD1, GCK, NRIP2, PRKAR2A, PHACTR3, CUL7, ARAP1, CENPB, ACCSL, TLR8,
HLA-DMA, MS4A5, GNAZ, RABGGTA, ARV1, CD4, RUFY4, GSX2, PHOSPHO2-KLHL23, CCR2, MZB1, NAA80, PPP2R2C, TBC1D26, ACTN1, KCNAB2, MGAT4B, UXS1, PEMT, CXCR1, PGLS, RFPL3, CDK16, SPRR2F, LOC643596,
PCTP, DYNC1LI2, DGKZ, WASHC5, SERPINB6, HSFX1, DNAJB6, RNF186, LIMS2, MTERF2, GDPD2, MAGEL2, SH3BP5, ADSS1, PLA2G5, NFX1, NOL9, PKD1, NDP, DOCK8-AS1, JAZF1, PRSS54, NRROS, GRAMD2B, CIMIP5,
RHOJ, GPX1, THOC3, OPCML, MTUS1, RALGPS1, CCDC43, AKAP12, EOLA1, MIDEAS, RAX2, CRTC2, CCDC144NL, PLEKHG6, CYTL1, EIF3C, TTLL2, SH2D4A, ZBTB48, EIF4E3, SNX19, PPP1R3B, HSF4, TRPT1, EDN1,
ZNF561, MBNL2, CLU, RRAS2, BRD4, PNMA3, AP2A2, XCL1, KCP, SLC4A1, RSKR, CAPN13, NSMCE4A, FGF23, SEPTIN4, ANAPC2, KRT76, ZDHHC18, FARSB, MYH6, DGCR2, ITM2C, POU2F3, GUCA1A, GUK1,
FYN, LHX9, AQP4, AGR2, TRIM54, BBS1, CYP3A4, CEP112, PIP, SAMD8, TNFAIP2, BAIAP3, HIPK1, ARVCF, MRPL45, CRIP2, LYPD2, MED17, PRRT4, AARD, KCNK17, FDXACB1, NFE2L3, ARPC1A, CNR1,
WDR90, SLC6A17, MBL2, MAN2B1, NUP188, AMIGO3, FAM241B, BCAR1, PPP1R16A, PLD6, FADS6, ACTR8, PGBDF, INHBC, GNAI2, MFSD6L, APCDD1L, NBPF3, SIX6, CTSF, TM9SF3, CALCB, ENTHD1, CALU, ITIH3,
ADGRE5, CNGB1, MEFV, SLC2A9, RNF182, FBRS, EXOSC3, MYO18A, ZBTB47, PTH1R, SNX29, SV2A, KCNK4, ATP13A2, S100A16, ACSF2, ZDHHC9, C1QTNF1, ESPN, TNNT2, TSPO, MAGEA5P, CIAPIN1, SPINK9, RHOF,
IYD, LRRC25, GCSAM, PMP22, FBP2, GPT, RARG, BTN2A1, RORA, ANGPTL7, XCL2, CAPN2, AMZ1, PPP2R2B, ARPC4, RASGRP3, ZNF215, ASPRV1, ATRIP, IL16, LRRC61, AVPR2, SDHAF3, RIN1, LINC02897,
MYADM, TNP1, MMP2, CIMAP2, RHBDF1, MRPL14, CHRNB3, KRT17, UPP2, HEATR9, ZNF681, POMT2, PCDH10, RHOT2, COQ4, GABRA6, SH3BP2, QARS, AGGF1, GMPPB, UBXN1, KRT4, PCYOX1L, RETNLB, PPP3CA,
MAGEA9B, ARHGEF10L, ALDH3B2, ALDH9A1, HMGB4, EIF1, CNBD2, FFAR3, ELOVL5, CCDC178, RAMP1, DLG4, IL1RAPL2, TMEM126A, USP54, BANF2, METAP1D, TDRD5, HR, LIN52, PRKCD, KRT80, PPTC7, SMARCD3, SLC35B1,
EIF2B3, NDST1, GPRASP2, HK2, TP73, RCAN1, HELZ2, SEPTIN14, FCGR2B, WFDC2, CCNH, LYSET, SH3BP1, GRHL2, AR, KIF7, DEFB126, PTPN6, TBC1D28, CLDN2, ZNF230, LGALS4, DAP, MRPL34, DNM1,
EXOC3, IRAG2, PHLDA3, ANO1, MRAP2, TBCCD1, ELMOD3, ZGLP1, FABP1, PROZ, DBN1, MGAT5, LRRC20, XPR1, GRN, AMMECR1, RAB6B, SEPTIN9, PHOSPHO2, TREH, PLA2G7, CAMKV, IFT38, ANGPTL1, CIDEC,
TTC22, BLOC1S4, AMPD2, LAYN, MALSU1, EMCN, CLDN19, PIM2, CYP4F3, KDELR3, NMRK2, SPMIP9, NAT2, RHOBTB2, UGT1A6, ITIH4, LIME1, WFIKKN1, ESR2, FOXE3, CYTIP, MAP3K7CL, MYG1, ITPKC, SH2D4B,
DNAJC7, MAOB, EML2, KLHL2, PNMA8A, USP19, AMER1, IGSF22, UBE2J2, GNB5, THBS2, OSGIN1, ARHGEF16, DNAJB13, PIP5K1C, PUF60, EVPL, JHY, MGAT5B, LRRC59, PRKAG3, GSTCD, ZSWIM1, RFPL2, TBC1D3,
PTK2B, BHMT, ALLC, CASKIN2, RIPPLY1, S100A5, IKBKE, AMPD1, RENBP, ITGAV, SLC45A3, NECTIN4, NUCB2, ABCG8, UBALD1, DRD3, NGEF, FCGR2C, IFI30, MAJIN, ZMIZ2, FCER1G, SAFB, PNLDC1, WBP1L,
SLC25A47, CNBP, FAM76A, FAM25A, HLTF, OTOA, HIF3A, GATAD1, NHLH1, PTCHD3, SCGB1C1, SNX31, PDYN, HSPH1, ANXA6, BFSP1, PABPC4, KRTAP7-1, GPAT3, ITIH1, ALAS2, NUDT16L1, DUSP13B, DEPP1, CTPS2,
LANCL3, HOMEZ, AIFM1, SARM1, CHLSN, HOGA1, HES5, ZMYND8, NCF4, RGPD5, PAFAH1B2, SVEP1, R3HDML, SPINK7, AGAP9, LYNX1, TENT4A, HSFX2, GZMK, RP1, ARTN, NANOS2, EHBP1, RGS8, EEF1G,
TAGLN3, DMKN, INTS11, RBP5, POTEH, CCR7, MALT1, UBL4B, ACOX3, SIGIRR, IKBKG, NREP, PTP4A1, MARVELD1, TFCP2L1, MINDY1, PRMT1, AP1G2, SULT1A1, BEND7, NOTCH4, PTPN7, TMEM132A, CYP11A1, PRDX2,
TMEM125, JDP2, RNF24, GSG1L, MCTS1, SCMH1, ZBTB7A, DEPDC7, MAS1, CEP104, KCNJ15, C1QTNF8, F3, ARSL, FBXL22, PDLIM2, FSTL5, NAP1L3, KRT16, LRRC10B, NGRN, PTGER1, APOA1, PLS3, COX6A2,
SYNPO, ADRB2, NUP133, CORO7-PAM16, SEPHS1, CTSE, DMAP1, MATR3, ACSL5, EML3, ZKSCAN8P1, CYB561A3, KCNE5, CNN1, HDGF, CARD18, BGN, EXOSC2, FAM25BP, FUT6, ZNRF4, C11orf68, SERF2, GCNA, OSBP,
ALDH2, PRELID2, CDCA7L, CORO2B, KCNE2, NGLY1, CX3CL1, PBXIP1, PPP4R1, RAB33A, GALE, PAQR5, TEDC1, GUCY2C, LRRN2, SLC29A1, PLXNB3, GALNT13, ACTR2, SMG5, CETN1, MB21D2, TMEM225, CHD9, PPP1R21,
SH3BGRL3, PLAC1, GPR61, MAGEA1, TPM3, HDDC2, E2F4, TBX19, TRPV2, RGN, SPMIP3, GRM2, PAK6, LSP1
